Organism: Drosophila melanogaster
Source: FlyEnrichr library GO Biological Process 2018
Set type: genes annotated to a Gene Ontology biological process

Genes (33):
- cry (cryptochrome)
- Cul3 (Cullin 3)
- qvr (quiver)
- Trhn (Tryptophan hydroxylase neuronal)
- Pka-C1 (Protein kinase, cAMP-dependent, catalytic subunit 1)
- wake (wide awake)
- Ih (I[[h]] channel)
- Ets96B (Ets96B)
- SIFa (SIFamide)
- trsn (translin)
- BTBD9 (BTB (POZ) domain containing 9)
- Shab (Shaker cognate b)
- bgm (bubblegum)
- Hsp83 (Heat shock protein 83)
- inc (insomniac)
- tim (timeless)
- Clk (Clock)
- Dop1R2 (Dopamine 1-like receptor 2)
- CrebB (Cyclic-AMP response element binding protein B)
- Hk (Hyperkinetic)
- 5-HT1A (5-hydroxytryptamine (serotonin) receptor 1A)
- homer (homer)
- sand (sandman)
- per (period)
- InR (Insulin-like receptor)
- EcR (Ecdysone receptor)
- Fbxl4 (F box and leucine-rich-repeat gene 4)
- cue (cueball)
- Acer (Angiotensin-converting enzyme-related)
- mld (molting defective)
- hll (heimdall)
- cyc (cycle)
- Sh (Shaker)

Gene list: regulation of circadian sleep/wake cycle, sleep (GO:0045187)
